# KLF4 (KLF transcription factor 4) (part 5 of 5)

Organism: Homo sapiens
Source: TFLink, small- and large-scale evidence

Targets, continued:
CPAMD8, FREM1, FZD4, PLA2G2D, HS6ST3, ZCCHC14, MARCHF3, RAF1, STRN, UPP2, TRMT5, SOX12, EIF3A, TMPRSS13, DZANK1, GAST, CRYBB1, TEAD2, SCN4A, NCK1, OXLD1, PEF1, COX18, ARLN, TATDN2,
VAPB, MARCKS, GMPR, ZNF44, IFT172, ZNF18, FMOD, PRSS27, IFITM10, ALDH1A3, PSPC1, GJA5, VPS52, GATB, ANKRD55, UPF2, OR13A1, SNCG, NAPG, LDHC, GNPAT, BSN, GLT8D1, RASSF9, ZSCAN5A,
RSPH9, RPS19BP1, PSMD13, SLC27A5, MEF2D, OVCA2, MOB3A, SLC46A1, ZMYND11, TMEM50B, MYO5C, KCTD3, FGD6, ARHGAP17, HK2, PPTC7, BBC3, SNX10, NOVA1, TRPM3, NSL1, KIF21A, NPC1, SLC35B2, BRIP1,
PIGK, MRPL13, CPM, GIPC1, CDIPT, SYNGR3, TMEM203, CHIT1, SLC10A3, EFHD1, IFT140, RC3H2, PIGA, SYNDIG1, ARHGAP44, SHROOM4, TLCD2, RPL36A, ADCY1, CPTP, MIA3, LRFN4, STK10, RIPK1, CTRB1,
GMIP, RASSF1, APOLD1, ZFP3, ZNF688, SNRPD2, PPP1R37, OLIG1, CD248, CACTIN, RPP25L, PSMC1, MYH7B, HRH2, CARD9, ZNF460, MIER3, NT5DC1, RBM15, VTI1B, AFAP1L2, LGALS3, MANBAL, SGPL1, BCL3,
SMPD1, MSRA, CMKLR2, LRRC4, GPN2, TMEM243, ERO1A, TRMT6, PSAPL1, KCNK13, CILP2, ZNF398, MCMDC2, ZFP69, ZC3H14, YIPF1, ZMYND10, RAB32, SLC2A9, ZNF695, SEC23B, CLTCL1, ARHGAP9, SLC25A36, KNG1,
SETD2, PRCD, OGDH, GGH, ZSWIM8, MYOZ3, LACTB, ATP6V1F, ZBED11, ZNF512B, SPRING, LRRC23, HSPA1B, GGT6, SRPRB, MLEC, CYB561A3, LRRC63, FAXDC2, MPG, CLYBL, DUSP22, PTCD1, BCL10, SEC62,
P4HA2, IL1RN, HSF4, RHBDL2, LAMTOR4, GSG1, HOXC8, PREP, TMEM102, APOBEC3C, CLINT1, SRBD1, ITGA10, ASAP3, OXTR, RAPGEF5, PSME3IP1, GUCA1A, RUFY3, LNP1, FRZB, ACD, MUC17, SLC10A2, FOXK2,
RGS22, DNALI1, JUND, CLDN15, NACAD, BMP4, DEGS1, ESRRA, CRIP1, REEP5, TERF1, MRGBP, KISS1, CYB5D2, LRRCC1, SETD1B, RPL36A-HNRNPH2, PDSS1, NR5A1, DRC4, CYP4F3, SAMTOR, CDK13, UTRN, HLA-F,
PPP1R14C, TMX2, CDT1, THBS1, ATP5F1EP2, TAX1BP1, ZNF185, FAM111A, MTA1, HNF1A, MAP3K20, NPHP1, HDIP1, EML6, ATP1A4, MTMR6, NTM, PGM5, KRT72, ZNF804A, ARL8B, RUSC2, DNMT1, PTRHD1, NPSR1,
TMEM63B, UBE2E3, FOXM1, SACK1C, INPP5B, MTBP, UBE2L3, TAMALIN, LMNB2, LASP1NB, TOMM20, PCBP3, ZNF730, TMEM68, TAS2R1, ATP5MC3, GSTCD, FAM156A, ATG101, FETUB, KHDC4, VPS33A, ZNF629, ADAMTSL3, E2F6,
ZNF69, TFAP2C, RAI14, GRM4, PTH1R, SLC12A1, ST7L, DNAH11, EPM2A, FCMR, LUM, AGK, ARPC2, WDR1, TMEM38A, TBC1D10B, MAPK8, HCFC1, ATRIP, SIGMAR1, NCKAP5L, STAT5B, MYL6B, TJP2, KIF17,
PRKCE, USP38, TAC1, ALMS1, ERLIN1, IL2RG, FUBP3, CCNA1, RWDD2A, H2AC20, HECTD4, PRR18, EAF1, BCDIN3D, BRWD1, PCDHGA3, D2HGDH, SLC25A26, SLC25A46, ZNF254, PDIA6, IL7, DCAF17, FOLR3, FASTKD4,
EGLN3, BUB1B, ANKRD28, MFSD11, TSC22D2, MEI1, RANGRF, DCXR, BCL2L11, TUBB3, AOPEP, ACOXL, SUSD3, CA11, GPATCH2L, FXYD6, UBXN2B, FOXI3, DNAJC30, QDPR, MZB1, ZDHHC15, HSPA8, CORO1C, PRP4K,
GGACT, HNRNPA3, COASY, VAMP3, EIF5B, TMPRSS11F, CIC, ANKRD52, TOMM22, MED17, PFN3, ASAP2, HSF2, KBTBD6, MCEE, C7orf57, MAP3K6, GPHRB, RRP15, SPATA1, CMIP, MAVS, ESRP2, ZNF211, ZCCHC10,
EIF4A2, ERH, RPS19, THOP1, ITPA, ABHD15, CAMP, SLC38A9, HDHD3, COX6A1, FHOD1, PRRG2, SAT1, ARMCX4, CCNT1, HOXA9, TSPAN15, MT1G, ANKMY2, PTPRM, PCM1, TRAPPC10, INO80, SPRY2, FHL2,
ZNF782, IRGQ, SMIM35, PPIC, EIF2S1, NT5DC2, MRPL58, MYBL2, DNASE1L3, GORAB, SLC41A3, DNAJC9, GPR132, DYNC1H1, PI4K2B, MTARC2, SLC26A4, ABCG4, CIAO1, RABGEF1, ATF7IP2, FOXJ1, APOC1, ZNF316, CYBRD1,
MMP17, HOXB3, CFAP276, ERGIC2, STRIP2, FAM53C, CR1L, INPP5F, VWDE, NEO1, SLFN12, ISG15, OTUD7B, ISL1, TOP3B, STRAP, NMT1, IQGAP3, BRCA1, MTCH1, RWDD4, ZNF383, FBXO34, ZNF677, TAS1R1,
LIG1, GEMIN5, TDRD9, IQSEC3, MPND, FAM234A, CAV2, RSL24D1, CAPNS2, PSTPIP1, NOXRED1, KCNK12, RASGRF1, SF3A1, ZNF891, PDE4B, DCN, ZNF394, CRELD1, CEACAM19, TPGS2, NSUN3, UBOX5, NAT14, C12orf43,
ZNF14, NEIL2, CLDN10, ZNF408, AAGAB, SMIM18, ZCWPW2, SAT2, HTR6, TRMT61A, LHCGR, EEPD1, MREG, SACK1D, SERPINB8, RASL11B, RAD54L, ADSL, CNFN, MGLL, BDNF, C21orf58, PPEF1, MEMO1, ABHD14B,
PRKAB1, SF3B3, CCDC124, PADI1, PLAAT2, CUEDC2, OTULIN, LCN8, NGEF, ZC2HC1A, TBCA, PSMB1, CYP11A1, RPS10-NUDT3, TMEM168, SYT14, LCE1B, PAQR5, MTTP, MCIDAS, SLC25A5, CYP2R1, ANXA13, ORC2, TMX1,
AP4E1, TMEM171, PUS10, TTC1, JSRP1, TMEM150A, PCCB, ALDH3A1, SLC39A4, MORC2, TIMM23, DMRT2, EDA, BMPR1A, PLEKHA8, PLXNC1, PYCR3, IER2, CDK11A, NR1D1, IMPA2, C1QBP, STMN4, ZNF560, GPR160,
CXCL16, ARHGEF26, MGA, CERS3, RBBP5, ARHGAP11B, TSPAN11, SLC17A5, GATM, MTLN, TRIM15, FGF8, PABIR3, CLCNKB, MYLK, MAPT, H2BC3, SUCLG2, DTWD2, DMRTA1, RBMS2, IGF1R, PRR29, PTGFR, LITAF,
FTO, CYBA, DRAXIN, C2orf15, DRGX, RXFP3, ZNF717, RCBTB1, SPMAP2L, ENTPD8, PAIP2B, IL15, EPPK1, LAMTOR3, OSGEP, MYBBP1A, CASP6, SORBS1, TENT5A, CNOT11, DMTF1, PTHLH, DNAJC17, ABRACL, TRDJ1,
KRT17, IDI1, CDC27, NT5DC4, SSRP1, STXBP3, RAB11FIP1, TIMCC, H3-3A, TVP23A, GPR176, FUBP1, CP, VWA3B, KRT19, ZNF713, OGT, MTMR14, ADAMTS12, PATL1, ZNF441, SELENOH, ZSCAN12, KNOP1, SHQ1,
PRM2, ZNF589, ERGIC1, NTAN1, RASSF6, CCNK, PRMT3, CNOT3, TM7SF2, AHCYL1, HAMP, ZFP64, ST3GAL1, MPP2, INVS, TSPAN6, HMGA2, UBXN7, SEZ6, ARFGEF1, WRAP73, C6orf141, NCAPG2, GOLM1, CCDC167,
ZNF426, TMEM132A, PNPO, RGPD8, MTRF1, ZNF680, ZNF563, FAM3B, SNX18, C2CD2, ZNF668, ANAPC15, PAX2, DDX17, CHERP, YWHAB, TIMM8A, ALDH1B1, OSBPL2, PTK2, CABCOCO1, SP4, CCN1, ATP2B1, TAF9,
TBCB, CHRNA4, FHIP1B, SPATA4, GCA, ZBTB7A, FZD8, TXNDC12, RBM33, NEUROD4, SLC17A7, NMRK1, LAMP1, SYS1, ASH2L, RNPC3, KCNIP4, EPB41L4B, AKR1D1, MICALL2, ZNF296, CD58, SMPDL3A, ERCC1, IQANK1,
CRIP2, ENPP2, IGFBP3, NATD1, PLPPR4, ZNF24, PPEF2, CEBPD, PFDN6, CFAP221, NOX4, VAV1, CARD6, MMP24OS, PPP1R16B, CCDC18, MBD2, TCEAL1, KLF11, TIMM44, MT-ND6, BORCS8, RLIM, GET1, H1-0,
PDE1C, SNRNP48, MOB2, MCM10, SLC51B, NOL12, MCRIP1, MRM3, IQCH, IFFO1, LSM11, AXIN1, KNDC1, ZNF184, USP8, HPSE2, ACE2, UMPS, L1TD1, CGGBP1, SERPINF1, DNAJC5, UBR2, FOXP2, SIRT2,
GPR78, FAM86C1P, CAPN1, DNA2, MTUS1, MYEOV, NIN, RBM17, ZNF724, JAM3, TXNDC17, AGO2, AIMP2, CDHR3, SAMD15, TBC1D13, UNC5D, ZNF8, RHEBL1, PTP4A3, FAM168A, PTPRS, NBEAL1, IGSF22, VEZF1,
EEF2, NDUFB3, SAC3D1, TTC9C, ETV6, POLR3E, TTLL13, GDF9, IL10RB, CLIC4, SLC35E2A, CCDC197, IDH3A, CDK3, SRGAP3, KIAA1143, SLC43A3, CBX1, POR, ATAD5, HIRA, CFAP90, PARN, HVCN1, GUCY1B1,
TEAD3, KLK11, MEST, ABT1, RELA, ACAD10, CDC37L1, TM9SF4, ATF6, TIGD2, SMIM36, BTRC, RBAK, VTA1, GRIN3A, SKA1, XRCC4, TEP1, DBF4, SNX8, INTS10, MYO1F, ISYNA1, NXPH2, MAP9,
TCF20, RPS6KA5, LRRC57, C4orf33, PDIK1L, BCKDK, KRABD5, PLSCR3, ILF3, HYAL4, ACP5, MRPL18, SLC35A2, SRGAP1, CEP41, APOL2, OST4, CFAP210, DESI1, PSMD10, ATP5PD, CCN6, PSG6, RPUSD3, ZNF860,
THSD8, LOX, MTF1, VPS13C, PFN2, INTS12, ZNF214, PODXL, MYO10, DRD1, HSD17B2, PFKP, ATP11A, KRT10-AS1, HES7, USP42, MED30, MME, NUP155, TOP3A, STK33, CALN1, C11orf21, ACTR5, FGFBP1,
ARMH4, RIMOC1, JAG2, AGFG1, PIGP, TMEM8B, MAFF, TAF6L, MAML1, VGF, ALX1, ILRUN, DUSP12, SETD7, FBXO2, SENP3-EIF4A1, ATG4A, SLC29A1, LRRC73, ANAPC5, KSR1, AIG1, MAT2A, RIMKLB, DPYSL3,
PLAU, HTATSF1, PRPF39, CHKB, BMPR2, SIK3, RAD51AP2, JOSD1, PSMG3, GRWD1, MYCN, SERTAD3, RTEL1, ARMC6, SCLT1, NUF2, CSRP2, NDUFA7, SH3PXD2B, KCNA6, NDUFV2, ZBBX, CARMIL3, CLIP2, ASB5,
EIF3J, TMEM221, ATP8B4, LHX3, DPP10, ALAS1, IPO13, LOC114841037, SAP18, DPEP1, SUSD2, POT1, CBX3, HNRNPF, SRMS, ACAN, BRD10, PEX11G, SMARCA1, TTYH1, CGRRF1, FN3K, VSTM2L, GFOD2, MIS18A,
MTHFD2, NOC2L, SMAD6, VASH2, SPSB1, CARMIL2, SPCS3, SPON2, PLK2, KRT14, TMC4, ZNF681, UTS2B, PEX14, SNRPA1, GON4L, RPL21, DIAPH2, IGFBP2, PIGO, TRAPPC8, ARL10, JAM2, PRKRIP1, FARSB,
DNAJC21, CNN3, NID1, TMEM218, ZBTB8A, HMGB2, NSMF, PCNP, NDUFC2, STK36, HTRA2, TNFSF13B, LZTS3, GAD2, WASHC4, CCDC32, CAPN10, COMMD2, WDR70, SNX16, SEMA3C, TUBB2A, CDH16, PRAME, IGKV6D-41,
UCHL5, AK1, QPRT, POMK, CAPSL, TRIB2, PRR19, TBKBP1, MYOM2, RGL1, DUSP8, CEMIP2, RNF5, MT1A, MBLAC2, CACNA1C, KCNJ12, FOXN4, ZC3H4, SLC35E1, ARVCF, PTMS, SEPHS2, SET, PRELID3A,
MYO9B, GPR20, BRSK1, SH3TC1, ADGRL2, CFAP206, USP33, SMARCA4, RHCE, PSTPIP2, GCH1, ARL15, ARFRP1, GPRIN3, CEP112, PDCD11, BCOR, HAT1, CRYGA, FXR1, CAMTA2, AKAP10, SLC13A2, SKIC2, AP1B1,
MPHOSPH9, ADAP2, PARP16, PRAP1, AKAP12, SNRNP40, PYCARD, TSEN34, SETD3, PRDX2, SHBG, ANKRD36B, PRPSAP1, DLGAP3, CENPE, LDHA, SLC52A3, SNTB1, HMGCR, TRAV13-2, SHROOM3, TAS1R3, METTL3, SULF1, ZNF251,
KIZ, SELENOW, TOLLIP, SCN1A, CHST12, DYM, FAF2, RAB33B, GSKIP, FADS6, LSG1, F11, F7, COG7, HESX1, UQCC3, MIDEAS, IRS1, RMND5B, BKGD, ARAP3, PDIA5, FBXO3, DDX27, MCF2L2,
GRIK3, SLC11A1, SOST, CDC50B, DIP2A, NALCN, CHRNA9, VPS37C, SPSB3, CARS2, GLRA3, BBS12, COL13A1, SQOR, GDPD5, ZNF337, FGFR3, NUFIP2, MAP6, ULBP1, CLDN23, ORAI3, MTRNR2L1, DLG2, ACOT9,
CDR2, PDE3A, TFCP2, CYB561D2, ACVR1, CPNE9, MIB2, C8orf58, TANK, FAM193B, NF2, NUDT8, SLC67A1-AS, JAK2, AKR1B10, DNAI7, CEP15, ZBTB40, PI4K2A, ZBED4, MAPK8IP1, HNRNPLL, RNF208, ZNF428, C4orf46,
MRRF, RDH11, MARVELD3, PDLIM3, PALM3, MMP26, LKAAEAR1, POU3F2, SOWAHA, TBC1D8, SNTG2, ZNF517, ADIPOR2, MAP3K11, PPFIA3, PLD3, TRMT10B, CABP2, ZNF599, GJB5, SEMA3F, CEP55, ZSWIM2, CELA3A, POLR1F,
NXPE2, SCARA3, LTN1, SERPINB9, CEP170B, TRAV39, YWHAH, CCSER1, ATP13A3, MIF4GD, SNAP47, DIP2C-AS1, KLHL27, ZFY, PPP2R1A, ADCY5, SHARPIN, RPF1, SCAMP1, HLCS, ERFL, MNAT1, CPEB3, SEC11A, MAST2,
TMEFF1, CEBPB, REM2, CXCR4, TNFRSF19, APELA, MICU2, ATP2A2, BATF, MTRFR, LPCAT2, RASSF4, DHRS13, LRFN5, N4BP2L1, BMERB1, GDNF, TRIM21, TTC14, PRPF3, CACNG2, PGF, POLR3C, ADGRG7, SRL,
PHC1, USE1, IKZF3, SCO2, EDEM3, TDRD12, YKT6, ZNF503, CTBP1, KCNC1, KIF2C, IGSF9B, ZNF395, SNAI1, CFAP157, ATAD2, CCDC47, KLHL11, COTL1, NRDE2, SUN3, SYNJ2BP-COX16, TMT1B, FBXO15, STK32A,
SRA1, NPAS1, SLC35F1, ARFIP1, EXOSC6, CCDC85A, GNG8, PPOX, ACAA2, TARBP2, EVA1A, STC2, HNRNPA2B1, ARL3, ASS1, RPL6, PNMT, SIN3A, CD151, CD9, ALDH3B2, MOSMO, HSD11B1L, BDKRB2, ADCY7,
HNRNPH3, PLA2G12A, PPFIBP2, PLAGL1, PRMT7, CLTA, TFAP2A, FAM13B, MID2, DGKE, DEUP1, PIP4K2B, ABCC1, SLC39A3, HMCN2, JMJD8, CNBD2, AMMECR1L, TMOD4, ZNF567, BCKDHB, ATP1A3, SAR1A, ZNF644, EMC7,
PGBD2, PLEKHF2, PLCH2, RTF1, RANBP2, FBXO32, SETBP1, CXXC4, ZWILCH, SCGB3A2, MYCBPAP, DHRS7B, EPHA10, PGBD1, TRIM29, SLC16A3, UBXN11, ARHGEF2, SPDEF, EPHA4, ZNF286A, RBSN, TMEM61, TMLHE, CYP4X1,
ITFG1, EIF2D, STXBP4, TARS3, DNAI3, FBLL1, POLH, DYNC2H1, PLPPR5, SIVA1, DNAJA4, TREML1, CCDC34, UQCRC1, MAF, SFTPA1, RHBDL3, PHLDB3, EIPR1, IGLJ5, BCKDHA, ATP2C2, BATF3, BAG4, ATPAF1,
FMN2, SLC6A14, STOX2, CCHCR1, CLK1, RPL29, TDRD7, TRAJ50, PELO, ZNF821, PPP4R4, OTX2, CAPN9, SUPT4H1, SNAPIN, ARSF, ATF4, HNRNPUL1, ARHGEF10L, HAUS4, MET, GPR139, CFP, TEDC1, PYGO2,
ABCB7, KIF5B, SIDT2, ATRX, SBK2, PRDX1, FGD4, DSCC1, ZNF334, MRPS18A, TBXA2R, SSU72, ABCF3, GUCA2A, DCUN1D1, KLHL9, GADD45B, H1-8, OSBP2, SMARCD2, CNR2, SCUBE3, ATAD2B, MGME1, PYGO1,
KPNA6, GFI1B, ZBTB48, ZNF266, ZNF507, SH2B1, CNDP1, METTL9, PPP2R5A, ANO6, ANKRD13C, AHSA1, NSA2, ABCB8, NEGR1, RASAL3, HS3ST5, AATF, CLIP1, PKD1, ACOX2, LPIN1, GFPT1, ZNF649, KIF3B,
ZNF7, PGPEP1, GGT7, SDCBP2, PDGFA, DHX40, PHOSPHO1, ATP4A, FAXC, PSIP1, RPAIN, ACSF2, CALM2, EFEMP1, XRCC3, GRHL1, TUBGCP6, DSG1, AP1S1, OVCH2, CDKN2A, PTPN5, PLA2G6, TMEM120A, HOXD3,
BMF, PNPLA3, NPIPB8, ANO10, CCNJL, HRNR, MAP1B, RABGGTA, HCN4, TBC1D10A, PP2D1, ZNF280D, ANKH, MEX3D, YIPF2, NCOR2, ERG, SPSB2, FIBCD1, TMEM167A, LIPG, IDE, LRRC14B, ZNF391, POLE,
PAFAH1B2, CORO2A, MORN4, NDST1, RBMS1, COL4A6, NKPD1, AKAP13, CYP2U1, TXNL1, CDK5, CNOT6L, PNPLA2, TRMU, LENG8, MEIOC, HLA-DOB, RHOF, TEX14, PNMA2, DCAF12, MICOS13, NDUFC2-KCTD14, ARPIN, IL2RA,
TYW1B, CYP2J2, SLC25A3, PLPP1, HSPA14, JTB, EMILIN2, GPBP1L1, GALNT5, RPS20, TAB2, ANTXRL, ZNF687, BSG, METTL17, APH1A, RTCB, HILPDA, ASTE1, NCKAP1, MTA3, MGAT4A, ZNF25, E2F7, INO80B,
AKAP7, ZC3H8, ZNF846, STX4, PDE8B, ATG4D, TTC13, BTBD19, LIG4, SLC17A9, ALDH5A1, NFS1, SYS1-DBNDD2, TLR9, STT3A, PRLR, RBPJL, IL17RD, MMADHC, PLEC, C1orf159, BHLHE22, DHDDS, C3orf70, SLC35C1,
ZNF852, FOSB, SNX11, TCEANC, SREBF2, DCTN4, RFC3, GANC, ATOH7, SLC9A5, ST6GALNAC6, ZNF691, ADCK2, COMMD3-BMI1, PRELID2, SPATA18, SKP1, KLHDC10, INPP5A, STK35, MRPS30, NAGLU, COX19, NR2F6, BIN2,
ACYP2, IQGAP2, CABYR, APEX1, TOR4A, SLC5A2, LRRFIP1, CEP44, CNNM4, C8orf48, METTL21A, THRB, RLIG1, GYS1, CSF1, SPSB4, TRAJ40, TMEM229B, RNF227, SPTBN1, ARL8A, MGAT1, BUB1, TRIM6, WFDC3,
UTP6, TADA2B, GRIPAP1, FAM86B1, IVL, PLA2G2F, CPOX, RPL11, FCGR3B, UBE2L5, GMNC, POPDC1, HSPB2, BET1, WASHC2A, MYL6, ALDH7A1, HSPB2-C11orf52, ZCCHC8, NHSL3, CHMP5, AEN, PANK1, TSPO, LRIF1,
SULF2, PCNX3, VAMP1, MAGED1, HTT, ATP5MC1, GRN, PEX16, ANKRD34A, RBM45, SEMA6B, HEXIM2, GPR173, TMX4, RBM12, FGD3, MEA1, ABCB1, NEK8, PRAC2, COA4, KIF27, UNC79, RSRC2, PPP1CB,
RAD17, CEBPZOS, PLAAT5, ANP32E, DRAM2, PAQR3, FOXJ2, DHRS1, BSCL2, FGFR4, ABL2, GTF2F1, NCMAP, CD34, C1QC, CKM, ACO2, FAM241B, ALKBH3, GPR85, DOCK11, ELP2, RFX5, SS18L1, HAS1,
SUB1, ARID4A, TRIM13, RBM25, ADAMTS10, PITPNB, CNPY1, TMBIM1, TRA2B, MPRIP, HUNK, LRRC8B, SART1, LRRC66, C1QTNF3, SOAT2, MCRIP2, NT5DC3, HIP1R, MTSS1, DHX16, FHIP1A, TJP1, C6orf52, MAGOH,
SPATA21, ATR, XXYLT1, ACKR5, BRD4, DCDC2B, CLDN16, DENR, DPF1, FBXO43, SAMD11, SLC1A3, RAB39A, TENM3, ACBD6, IGSF11, SCAP, MALL, SOD2, BRSK2, CD163L1, VPS35L, CC2D1A, CHST4, TRAF4,
ANKRD45, HR, ACVR2B, UFSP1, NCBP2, CXCR1, DPP4, MMD, UBE2K, SRSF1, TMEM176B, PRR11, UPB1, RYBP, CNOT2, DOK6, RAG2, TLR2, FOXI2, GABBR1, FLRT3, FAT1, POLD3, ZNF423, RORA,
MC5R, NRG2, PIGBOS1, FBXL5, ADAM10, C1orf115, SCN3B, S100A5, UNC5CL, ZNF213, DNASE1L2, GNAI3, RAB31, MUC3A, ENOX2, B4GALT7, TBL1XR1, HDGF, ICAM5, CH25H, FGFBP3, PKNOX1, AKAP3, MRPL22, PRR15L,
PDE2A, CFAP61, PRAM1, ARHGAP42, CPXM2, XPNPEP3, NUDT11, ATP8B3, DLG4, QSOX1, RNF167, ANKRD24, TBXT, NUPR1, SEC61A1, RLF, MYCL, CACUL1, COX7A2, UBE3A, SPACA1, PSMD8, B4GALNT3, SLC4A5, LRRIQ3,
PGM1, TCEANC2, CLHC1, STEAP1, VPS39, GPHN, OR1F1, STK3, BBS1, PACS1, KCTD14, TONSL, SHLD2, TMC5, ASB2, WDR77, SCGB1D2, STK26, UQCC1, MOSPD1, PPIL4, DBT, POGLUT3, C14orf132, SOX6,
CUBN, COQ7, MRPL45, RNF38, SNRNP27, CD300A, GON7, YBX2, HDAC9, CD300LG, MAOB, SRPK1, ZNF174, PRKACB, SNUPN, SYT5, TRDMT1, STN1, MCRS1, RABL6, GPD2, FAM151B, CRLF3, KRTAP2-4, ZNF449,
ZP1, CD79B, FUNDC2, ZNF628, ZFP90, PLCB3, VRK1, IFNL1, SMS, DEPDC5, ARHGAP5, MED26, FJX1, AKR1B1, FAM229B, XPO6, CD300LF, DNLZ, BMAL1, POGLUT1, NKIRAS2, ZNF33B, STXBP5, SLC25A17, LLGL1,
LSAMP, GOSR1, ADRA2C, MSRB1, BIVM, SGK3, TRIM11, ETFRF1, LASP1, UBE3C, GEN1, URI1, CLCN2, SLU7, INAFM2, COG4, CACNA1S, MON2, PYROXD1, FASTK, FOSL1, WNK4, LIMA1, CAMKMT, GNG10,
NEURL1, MAGED2, NBPF9, HCK, ABCD4, INTU, ITGAE, IER3, NXN, HSCB, GDA, STC1, SELENOK, PLBD1, SHCBP1L, E2F3, DLL3, RBP1, TTC28, ANGEL2, QPCT, ST7, GALC, UNC119, QTRT1,
PMAIP1, SULT6B1, LRRN1, BTC, NOL10, HSPB1, PSMB8, PRICKLE2, RAB3D, GPD1L, HYPK, CHIC1, ZC3H11D, SUN2, PTPN21, SOD3, EFTUD2, TET3, FAM222A, H2AC25, GIT1, HIBADH, CYP4F22, IGFL4, CASP3,
OOEP, RNF223, KLRG2, BSND, KRT74, NDUFB1, SDAD1, GABBR2, SNX12, MROH8, OR5P3, PIK3C2A, ALKBH4, CNPY2, TTLL7, CACNA1G, UCK2, FHIP2B, ATM, GPR153, EGR4, NCKAP5, NTPCR, SERTAD4, PDF,
ZNF605, MFAP3L, DDX41, OTUB2, PDGFRL, KLHDC7A, SARM1, FFAR2, TENT5D, PGM3, ANO5, GOLGA3, TRPV6, RAB3GAP1, LHB, TESC, ELL2, IZUMO1R, ESCO2, ZNF518B, LBX1, CACNA1E, FAM124B, CNP, TRMT61B,
AP1G1, TSPAN14, LIX1L, STX16-NPEPL1, YBX1, NOD1, TMEM70, PRNP, HRH3, ADORA1, CHCHD7, NPHS1, TRAV18, NXNL2, VMA12, CCDC50, ZNF558, WBP2NL, CAMKV, NUBP2, KNCN, FOXRED2, DTX3L, WFS1, CCDC150,
IFITM3, CBY3, PKN3, PLPPR1, DYNC2I1, FAM241A, BOK, SUMF1, B3GNT9, DDA1, BASP1, ASTN2, DEF6, ZNF565, SYNE1, PNISR, RADX, CLDN11, VPS35, BRICD5, RTN4R, INTS9, SH3TC2, TFPI, FAP,
USP7, RPL17-C18orf32, SKI, LZTFL1, MCM2, ETNPPL, PRPF4, CYP20A1, MIPEP, BEX2, CEP83, PLA2G15, TGOLN2, UNG, GKAP1, AVL9, TCF25, ENKUR, ALKBH2, CRTC1, HAPLN1, CHCT1, AMER3, SLX9, POLR3F,
SNAPC3, HGSNAT, ITPR1, PLCL1, IDH3B, AP1G2, PEDS1, DPM1, CLEC16A, PUS7L, B3GNT5, SPHK2, FBXL19, MARK4, HSF1, HOXB6, SLC39A9, ORAI1, PCYOX1, TRMT9B, SGTA, CAVIN2, SYT11, SNAI2, S100A12,
FBXO10, TMEM232, KLHL40, SERPINB7, SCAMP5, COBLL1, SYNPO2, CRACDL, CACNA1D, MKLN1, HYCC2, NR4A3, PAXX, CHD6, P2RX3, CYP4V2, EXD3, B4GALT5, NFKBIB, PLEKHG6, H2AJ, DDHD2, REEP2, RERG, FAT4,
SUSD6, SMIM32, ALDH1A1, FAM53A, SPATA32, ZNF461, PBDC1, LMAN1, RDM1, GLIS3, TCN2, IL12RB1, F2, TM4SF4, AP5Z1, VCF1, GAPVD1, GRAMD4, THRA, ARMC3, NEMF, IBTK, DCLK2, RELB, NPR3,
U2SURP, PPP1R3B, PPARGC1B, EMD, EED, HERC4, MSR1, ZNF134, COMMD3, TBC1D1, FBN1, MAPK1, NR4A2, DLD, SLC8A3, CRYZ, ALG1L1P, EID2, SLC29A3, RTKN2, ARHGEF40, CHLSN, UBE2D1, LYSMD1, SMAGP,
WIPF2, DYNC2LI1, SNRK, AKAP6, WDR59, IFT43, RSKR, KAT2B, GPR12, EIF3D, OPA1, H1-2, PIERCE1, DCTPP1, LTB4R2, EGFLAM, ZNF624, MT-ND5, GLTPD2, COX15, TRPM1, NFRKB, MSANTD4, PRRC2A, SFRP1,
IGF2BP1, SLC33A1, RBM24, ANKRD12, TM4SF1, SLC18B1, TMEM256-PLSCR3, TSLIG3B, MT-ND1, ZNF671, COPB1, PLK3, FAM20A, ZNF772, RPS17, CDA, HSD17B8, OBSCN-AS1, TRIM8, GTPBP8, NDST2, IZUMO1, PPP2R5D, RPL28, MBOAT2,
MRPS34, GP1BB, TAF7L, CST9, FAM180A, HERC6, CC2D2B, SPAAR, VSTM5, ZBTB18, PCSK7, BPIFC, SPPL3, PDHX, GNB2, FOXC1, PNPLA8, WIPF3, EIF2S2, SCAF1, BCL2, MAP2K3, APBA2, CD81, ZP3,
CSTB, MX1, COQ10A, ZFPM2, RTL9, ATP13A2, PDS5B, KCNN2, LIAS, ABLIM2, ARRB2, KCTD19, SEC22A, AFDN, AURKAIP1, CAP2, PAK6, OPTN, TST, KCTD2, TLE6, CAMK4, UFD1, CES1, NIBAN3,
NBAS, GPC3, IFT88, PRORP, TEPSIN, MERTK, APC2, STIM2, CNOT1, SMC4, AKNAD1, DCTD, PLS1, CST11, MTX2, YPEL2, IL5, DYNC1I1, FAM89B, EREG, PTPRD, TSC1, AIP, CEP76, CMC2,
NUP93, SH2B2, LARS1, MT-ND4, NPRL2, ING5, RABL2A, MSLNL, SLC25A45, HCN3, EDN2, SPAG16, SLC6A1, STEAP3, TMEM265, FAM219B, PARP4, KLHL22, SLC14A2, PI3, BIRC5, SIPA1, HENMT1, SCNN1B, HIF1AN,
LBH, MTF2, POLN, KTN1, TSNARE1, PLA2G4E, SLURP1, AKIP1, PLAAT1, RAB11B, MYO1A, A1BG, LOC441493, KLHL30, LDB3, PLEK2, ARHGEF15, MAPKAP1, CYBC1, NCBP2AS2, PACSIN3, CHP1, FRA10AC1, TYSND1, STUM,
ZNF614, INIP, RIIAD1, ALG13, SMIM1, TUBG1, RAB6A, PIGY, OGA, ZNF568, ASXL1, MOBP, TCF7L2, BST2, RMDN2, ZNF708, CAPRIN2, PHF2, ZNF611, REM1, SOCS1, NBDY, MAGEH1, RABAC1, RPS6KC1,
SLCO2B1, NKX2-5, SCD5, BRF2, SPATC1, AIFM1, ANKHD1, UTY, PIH1D2, HADHB, SLC16A4, KMO, ZNF793, RNF144A, FAM227A, ANKRD33, SENP3, FMNL1, GSDMC, STX2, PRELID3B, KCNC3, LARP6, CHPF, KIAA2013,
CCDC181, RASL11A, NUDT16L1, HMGN3, SAAL1, PPP1R42, GRIN3B, ZC3H6, C15orf40, DYSF, KIF2A, ABCA1, RPL15, STARD8, BTN3A2, GDI2, FZD3, COX5B, TRHDE, TTC12, SLC25A21, SLC7A7, ARL14EP, PSMD1, MTMR10,
CFAP77, PIGS, VIM, TRIML2, MTO1, MKNK1, CHST5, GAREM1, TBCD, GPR156, OSBPL7, ACO1, INO80D, TNFRSF8, NR2E1, GOLGA6L7, GNAI2, CIMIP6, TRIM17, MTHFS, CRTC3, RASL12, MRPS27, DDX10, DMXL1,
SERPINA1, FSTL1, CCDC85C, HSPA1A, TGM6, ANPEP, HID1, ZC3H11A, MGP, RCCD1, RRP1B, ADAM9, KLC4, PCTP, CDK8, EXTL2, TSEN2, PRICKLE4, RAB11FIP3, NIPBL, FZD5, SHISAL2B, DENND1A, TMEM238, HSPB3,
RPL37A, PHLPP1, DDAH1, LRRC42, VGLL1, ARMC9, F13A1, STRC, PNRC2, ARTN, C17orf58, TSPO2, SULT1A1, FBLN2, ICE1, MFAP2, APOH, RPL7L1, OPA3, ATP1A1, GTF3C5, LYSMD2, RAVER1, ADAM19, TNNC2,
STIMATE-MUSTN1, PGGT1B, TRAF7, PPARA, ALKBH5, PIP4P1, HOMER1, ATOH8, DOP1B, CREBRF, FAM221A, PTH2R, UBA52, C11orf91, VRTN, GADD45GIP1, ETFBKMT, MARCHF10, TSLIG1, DEDD2, NKD1, APOD, SLURP2, FANCE, DNAJC3,
BTG1, CD6, DHX37, CFAP57, SANBR, ZNF576, MCM5, MMP7, VPS13D, STARD7, SNRNP200, FTH1, WDR64, COPS7B, PUM1, OPN5, PLIN5, RIPK3, SPATA33, SLC25A34, ELMO3, LYPD1, SIPA1L2, PTPN1, KCTD1,
FBXO41, RNF145, HOXA6, COL7A1, KRT23, PPP1R3E, RASA3, TPM1, LRRIQ1, EDC4, TOMM5, PALS2, ITGB1BP1, AKT1, P2RY1, PIK3R5, HPS3, MISFA, CNNM2, NTF4, AIRE, FBXO30, DNAJA3, CSAD, PPDPF,
RPS4Y1, MDFI, FAM162A, PPIH, TGM2, VMP1, PCYT2, VPS26B, STX8, TASOR, PAX8, ABCA9, GEMIN6, PDCD6IP, PAOX, PRR36, IRX5, EDF1, SEPTIN8, FLOT1, DRC9, DMAC2, UGT1A6, DLX6, CDKN1B,
FNBP1L, NAE1, VPS50, PURB, PERCC1, C1QTNF12, PLPP3, EIF3G, ABI3BP, TRIM35, TNFAIP2, DNAJA2, ZNF343, ARHGAP1, EIF3F, NDUFA6, PLCXD2, RFFL, GHDC, TMEM121, CCNQ, SARS2, NTF3, SSC5D, MEF2C,
SRGAP2C, TGFB1I1, MTPN, SPRED2, SLC7A8, BPHL, SYCE3, TCEAL4, RNASEH2B, LONRF1, POU2F3, RAPGEFL1, MMP11, NECAB1, CACNG1, ISG20, KIAA0825, LEO1, EFNA5, TJP3, TFCP2L1, ZBED8L, EIF4EBP2, GOLGA5, CACNA2D3,
NOP58, CHST1, SCAF8, TCEA3, PHACTR2, RPS29, KEL, THOC2, DNM2, LAMA4, CTNS, TES, CCDC187, MARCHF8, STPG2, ADNP, STK32B, SLC36A4, PLEKHH1, TRMO, TLCD3B, DLL4, ABHD17A, FAM227B, AGFG2,
DISP3, SLC38A7, RPGRIP1L, POU5F1, TAGLN3, ZGPAT, H2AC14, RAD23B, ROM1, YIPF7, LRRC7, LCN10, C1GALT1, APOL3, KCNG1, JPT2, ZBTB3, ZNF483, KLHL17, COPS5, GAS2L1, SSBP3, CRCP, NUP85, TIPE2,
CACNB3, VEZT, KLRG1, AMN, STON2, TCF7, SOCS2, TBC1D4, SDHAF4, SYK, UBE2D3, TLCD3A, ADGRF2P, PRAG1, CRTAP, STRADB, PAQR8, MALT1, CARNMT1, ARHGAP12, PPM1J, TBX21, SPAG17, MMEL1, CCT6A,
HADHA, GPM6A, GIMAP8, KLK4, MIIP, CDKN3, EMG1, TMCO1, CNOT8, RPL3L, AKAP11, PPP1R36, PARP14, SLC2A13, FGFR2, POLI, HBA1, CENPS, MATN1, NECTIN3, GSTM5, ARMC8, BAHD1, GLI2, SLC25A27,
MRPS26, CELSR1, PRKCD, CIB2, INTS8, DCAF6, WNT1, BRD2, MAPKAPK2, CHRDL1, TTC7B, MXI1, MAP4K2, HNRNPA0, CYP2F1, VPS13B, CRKL, TINAGL1, IL18R1, CREB3L4, CCDC12, IL17B, GSTP1, TREM2, MUC12,
FRMPD2, SACK1E, RYK, MDM2, BAP18, COQ2, CYC1, CARD18, CLC, EDARADD, MDFIC, NIPSNAP3B, TRIM39, STX6, OSBPL11, SCAND1, CFAP161, BLTP3A, TRIM65, BRD8, RIMS4, SYNCRIP, COQ10B, USP31, DORIP1,
ATP6AP2, CHRM1, CYB561D1, CIAO3, STMND1, TM2D1, IFT38, COL17A1, GID4, FIRRM, NOP16, RPS2, HARS2, MDP1, KLHL28, LMAN2, CAPN7, BTBD10, LRRC3, CCNB1, WRAP53, LIF, APPL2, KLF12, HNRNPC,
RHOC, ZNF333, PRKX, SLC11A2, C10orf71, GSK3A, NLRP10, SEPTIN7, GNPTG, COL6A1, DYDC1, NECAB3, PEX26, ZNF703, EOLA2, SSR2, EXOSC4, DNAAF9, USP27X, SMAP2, MTUS2, HARS1, INTS13, FGF9, PABIR2,
ECRG4, CHST11, AFTPH, MRPL34, PAX3, LHFPL1, SSB, KCTD17, SP3, FDPS, SOX8, STRN3, PGAP2, SRM, MACC1, HMOX1, KDM7A, TRIM54, TFDP1, CTDSP2, PPP1R1C, TP53I13, POLR3K, KCNB1, UBE2T,
LDLRAD4, USH1G, DBR1, IGBP1, LEMD1, FCF1, RNF182, MROH2A, PPM1L, ZSWIM6, RBM47, DAND5, ADIPOR1, TNFSF18, PLAC8, GORASP2, ZNF438, OTUD1, BLTP2, ENO3, ATXN1L, TSN, ZNF221, MLPH, YAP1,
SACK1B, FSIP1, MRPS33, PVRIG, RHOD, RPS27, ATG4C, TMEM86A, WDCP, SRPK2, TMEM235, PRR35, TRADD, EMC3, ENTPD7, TSHZ2, NDUFB6, DMRTC2, UQCC2, SLC22A15, HOXD12, SIRT7, JMJD4, INKA2, TAF5L,
ACOX1, CLK2, ACHE, ELANE, TRAF3, SLC9B2, SYT12, FOCAD, THNSL1, LARP4B, EXOC3L1, MAST4, PGD, MTCH2, PARL, FBXL2, PRKDC, DYNLT3, SLC25A16, CLMP, ZNF880, PTOV1, STAB1, ATG14, B9D1,
CYP2D6, GTF3A, TPGS1, CHL1, ASB6, GRB2, RAB14, TBPL1, TSSC4, BHLHA15, USP9X, NIPSNAP2, FRAT2, KCTD9, UBAC1, WFIKKN1, PPA1, COL4A5, PSMA4, PDCD6, GPR162, ZNF559, ECM1, CENPX, RPLP1,
CCNE2, CHPF2, ERI1, EPS8L1, CREBBP, FBXL6, SYPL1, STX7, SLFNL1, GRIK5, CITED1, RBM48, MT-CO1, IFIT3, TGIF2-RAB5IF, VAT1L, DBN1, GFRA1, DCUN1D5, SPPL2A, NUDT19, SRPRA, GARIN5B, CEP131, DEFB1,
ZNF525, RAD23A, CCNI, PTAFR, CAMK1D, ZNF227, PTS, AIFM3, PHAF1, ZFX, BMAL2, GRIA3, VASH1, PCF11, RIPOR3, ODF2, TRIM33, BUD13, CIAPIN1, ADNP2, CHMP2B
